Transcription factor: Gadd45a (growth arrest and DNA-damage-inducible 45 alpha)
Species: Mus musculus
Database: TFLink, small- and large-scale evidence

Targets (105):
- Ccdc77 (coiled-coil domain containing 77)
- Tnfaip6 (tumor necrosis factor alpha induced protein 6)
- Fndc7 (fibronectin type III domain containing 7)
- Gm10722
- Abhd11 (abhydrolase domain containing 11)
- Il6ra (interleukin 6 receptor, alpha)
- Ssu72 (Ssu72 RNA polymerase II CTD phosphatase homolog (yeast))
- Abcc5 (ATP-binding cassette, sub-family C member 5)
- Psmb3 (proteasome (prosome, macropain) subunit, beta type 3)
- Rad23b (RAD23 homolog B, nucleotide excision repair protein)
- Sfi1 (Sfi1 homolog, spindle assembly associated (yeast))
- Pnp (purine-nucleoside phosphorylase)
- 3110070M22Rik (RIKEN cDNA 3110070M22 gene)
- Cotl1 (coactosin like F-actin binding protein 1)
- Knl1 (kinetochore scaffold 1)
- Nfe2l1 (nuclear factor, erythroid derived 2,-like 1)
- H4c1 (H4 clustered histone 1)
- Rbm39 (RNA binding motif protein 39)
- Dux (double homeobox)
- Gm10718
- Angpt1 (angiopoietin 1)
- Olfml3 (olfactomedin-like 3)
- Mtnd4
- Mtco2
- Cebpg (CCAAT/enhancer binding protein gamma)
- Prmt3 (protein arginine N-methyltransferase 3)
- Gm10721
- Zfp988 (zinc finger protein 988)
- Rpia (ribose 5-phosphate isomerase A)
- Mfsd11 (major facilitator superfamily domain containing 11)
- Ark2c (arkadia (RNF111) C-terminal like ring finger ubiquitin ligase 2C)
- Cep295 (centrosomal protein 295)
- Aars1 (alanyl-tRNA synthetase 1)
- Nnt (nicotinamide nucleotide transhydrogenase)
- Mtnd3
- Ptgs2 (prostaglandin-endoperoxide synthase 2)
- Chac1 (ChaC, cation transport regulator 1)
- Atf3 (activating transcription factor 3)
- Nup35 (nucleoporin 35)
- Hmbs (hydroxymethylbilane synthase)
- Gm10800
- Ifitm2 (interferon induced transmembrane protein 2)
- Ddr2 (discoidin domain receptor family, member 2)
- Mideas (mitotic deacetylase associated SANT domain protein)
- Mtnd4l
- Ccl9 (C-C motif chemokine ligand 9)
- Ddit3 (DNA-damage inducible transcript 3)
- Psen2 (presenilin 2)
- Ncald (neurocalcin delta)
- Gm21738
- Smad6 (SMAD family member 6)
- Zbtb44 (zinc finger and BTB domain containing 44)
- Stk25 (serine/threonine kinase 25 (yeast))
- Gm10715
- Enc1 (ectodermal-neural cortex 1)
- Mpc2 (mitochondrial pyruvate carrier 2)
- Morf4l2 (mortality factor 4 like 2)
- Mt-Cyb
- Nupr1 (nuclear protein transcription regulator 1)
- Ruvbl2 (RuvB-like AAA ATPase 2)
- Ndrg1 (N-myc downstream regulated gene 1)
- Trib3 (tribbles pseudokinase 3)
- Gm9758 (predicted gene 9758)
- Etf1 (eukaryotic translation termination factor 1)
- Gys1 (glycogen synthase 1, muscle)
- Napepld (N-acyl phosphatidylethanolamine phospholipase D)
- Rarg (retinoic acid receptor, gamma)
- Mia2 (MIA SH3 domain ER export factor 2)
- Htra1 (HtrA serine peptidase 1)
- Gm10720
- Gm49342
- Spry4 (sprouty RTK signaling antagonist 4)
- Herpud1 (homocysteine-inducible, endoplasmic reticulum stress-inducible, ubiquitin-like domain member 1)
- Hipk3 (homeodomain interacting protein kinase 3)
- Slc45a4 (solute carrier family 45, member 4)
- Mmp19 (matrix metallopeptidase 19)
- Tbce (tubulin-specific chaperone E)
- Lztfl1 (leucine zipper transcription factor-like 1)
- Mars1 (methionine-tRNA synthetase 1)
- Xdh (xanthine dehydrogenase)
- Coil (coilin)
- Mtnd6
- Apc (APC, WNT signaling pathway regulator)
- Tbrg1 (transforming growth factor beta regulated gene 1)
- Ston1 (stonin 1)
- Trpm8 (transient receptor potential cation channel, subfamily M, member 8)
- Hmox1 (heme oxygenase 1)
- Rcc2 (regulator of chromosome condensation 2)
- Srsf2 (serine and arginine-rich splicing factor 2)
- Gm11168
- Mtnd1
- Hspa9 (heat shock protein family A (Hsp70) member 9)
- Trib1 (tribbles pseudokinase 1)
- Arhgap26 (Rho GTPase activating protein 26)
- Pld1 (phospholipase D1)
- Arl14ep (ADP-ribosylation factor-like 14 effector protein)
- Gm10719
- Hjurp (Holliday junction recognition protein)
- Slc7a11 (solute carrier family 7 (cationic amino acid transporter, y+ system), member 11)
- Gm10717
- Arhgap24 (Rho GTPase activating protein 24)
- Atp1a3 (ATPase, Na+/K+ transporting, alpha 3 polypeptide)
- Dcaf6 (DDB1 and CUL4 associated factor 6)
- Tmem267 (transmembrane protein 267)
- Eif4a1 (eukaryotic translation initiation factor 4A1)
